NME5
Homo sapiens, miEAA, miRTarBase mature

microRNAs (2):
hsa-miR-148b-3p, hsa-miR-26b-5p
